Organism: Homo sapiens
Source: DGIdb

Targets (25):
- CD40LG (CD40 ligand): NCI
- KCNH2 (potassium voltage-gated channel subfamily H member 2): DTC
- CYP2C9 (cytochrome P450 family 2 subfamily C member 9): DTC
- CYP3A5 (cytochrome P450 family 3 subfamily A member 5): PharmGKB
- PPARA (peroxisome proliferator activated receptor alpha): agonist; ChEMBL, GuideToPharmacology, TEND, TTD, TdgClinicalTrial
- APOB (apolipoprotein B): NCI, PharmGKB
- JUN (Jun proto-oncogene, AP-1 transcription factor subunit): DTC
- CYP1A2 (cytochrome P450 family 1 subfamily A member 2): DTC
- SLCO1B1 (solute carrier organic anion transporter family member 1B1): NCI, PharmGKB
- ABCA1 (ATP binding cassette subfamily A member 1): PharmGKB
- GCKR (glucokinase regulator): PharmGKB
- SCARB1 (scavenger receptor class B member 1): PharmGKB
- CDK1 (cyclin dependent kinase 1): DTC
- ADIPOQ (adiponectin, C1Q and collagen domain containing): NCI
- CFL1 (cofilin 1): DTC
- ABCB1 (ATP binding cassette subfamily B member 1): NCI
- VEGFA (vascular endothelial growth factor A): NCI
- IL6 (interleukin 6): PharmGKB
- CYP3A4 (cytochrome P450 family 3 subfamily A member 4): DTC
- APOE (apolipoprotein E): PharmGKB
- HLA-A (major histocompatibility complex, class I, A): PharmGKB
- TFPI (tissue factor pathway inhibitor): NCI
- TP53 (tumor protein p53): DTC
- AR (androgen receptor): DTC
- CYP2C19 (cytochrome P450 family 2 subfamily C member 19): DTC

Compound: FENOFIBRATE MICRONIZED
